Organism: Candida albicans SC5314
Source: Gene Ontology annotations
Aspect: cellular component
Evidence codes: IBA biological aspect of ancestor

Genes annotated directly (3):
- RFC3 (replication factor C subunit 3): part of, IBA
- RFC4 (replication factor C subunit 4): part of, IBA
- RFC5 (replication factor C subunit 5): part of, IBA

GO term: Elg1 RFC-like complex
A pentameric replication factor C (RLC) complex, which unloads the DNA polymerase processivity factor proliferating cell nuclear antigen (PCNA) from chromatin and has roles in telomere length regulation and other aspects of genome stability. In Saccharomyces the subunits are known as Elg1p, Rfc2p, Rfc3p, Rfc4p, and Rfc5p.
Identifier: GO:0031391
Synonyms: Elg1-RFC; Elg1-RLC; RFC (Elg1)
Parent terms: is a catalytic complex; part of chromosome
